Wernicke encephalopathy
Homo sapiens, Alliance of Genome Resources disease annotations

A brain disease that is characterized by the presence of neurological symptoms of ophthalmoplegia, ataxia, and confusion caused by biochemical lesions of the central nervous system after exhaustion of B-vitamin reserves, in particular thiamine (vitamin B1).

Identifier: DOID:2384
Synonyms: Cerebral Beriberi; Encephalopathy, Wernickes; Gayet Wernicke Encephalopathy; Wernicke's Disease; Wernicke's Encephalopathy; Wernicke's Superior Hemorrhagic Polioencephalitis
Parent terms: is a thiamine deficiency disease; is a Alcohol-Related Disorders; is a Metabolic Brain Diseases
Evidence codes: IEA electronic annotation

Associated genes (2):
- PTGS2 (prostaglandin-endoperoxide synthase 2): implicated via orthology, IEA based on Ptgs2 (Rno)
- FOS (Fos proto-oncogene, AP-1 transcription factor subunit): marker via orthology, IEA based on Fos (Rno)
